Organism: Mus musculus
Source: miEAA, GO Annotations indirect mature

microRNAs (23):
mmu-miR-1187, mmu-miR-1198-5p, mmu-miR-136-5p, mmu-miR-149-5p, mmu-miR-297a-5p, mmu-miR-297b-5p, mmu-miR-297c-5p, mmu-miR-30e-5p, mmu-miR-324-3p, mmu-miR-362-5p, mmu-miR-425-5p, mmu-miR-466a-5p, mmu-miR-466d-5p, mmu-miR-466e-5p, mmu-miR-466i-5p, mmu-miR-466k, mmu-miR-466l-5p, mmu-miR-466p-5p, mmu-miR-511-3p, mmu-miR-541-5p, mmu-miR-675-3p, mmu-miR-758-3p, mmu-miR-9-5p

microRNA set: gamma-aminobutyric acid import (GO:0051939)
